Transcription factor: ZNF100 (zinc finger protein 100)
Species: Homo sapiens
Database: ChEA3 tissue library, urinary
Content: genes co-expressed with the factor in samples of this tissue

Co-expressed genes (300):
ZNF708 ZFP14 ZNF562 ZNF43 RP11-420K14.6 ZNF506 GK5 ANGEL2 ZNF268 BRI3BPP1 NHLRC2 SFT2D2 ZNF493 ZNF430 ICE2 ZNF546 ZNF714 S100PBP SLC35A3 ZNF37BP ZNF264 POU5F2 ZNF257 ZNF549 ZNF568
ZNF107 ZNF253 PUS7L SLC30A7 ZNF284 ZNF587B ZNF431 POC1B ZNF621 ZNF26 ZNF814 MLANA ARL17B SCAI ZNF451 ZNF726 DLEU1 ZNF207 ALG10B ZNF587 ZNF8 AVL9 UBN2 ZNF254 GDAP2
ZNF397 C6orf163 GPALPP1 N4BP2L2 CEP43 ZNF429 NOPCHAP1 CRLF3 ZNF675 DCLRE1C HELB DNAJB7 INTS6 RSKR ZNF681 ZNF320 SMG1 NKTR ZNF570 USP8 RP11-124L9.1 RPAP2 UGGT2 AC074141.3 MGA
DR1 METTL8 TRIM13 FSIP2 ZNF121 RUFY2 SENP5 ZNF776 ZNF37A ZNF224 LINS1 CEP97 HERC2P9 ZNF519 ZNF321P ZNF736 CSPG4P12 KIAA1328 ODF2L ZNF273 ZNF426 ZBTB37 TAS2R30 ZNG1F EFCAB5
TOR1AIP2 PGBD4 RP11-386I23.1 GPATCH2 PDE12 ZNF470 ABI2 MCM9 ZNF799 SERPINA10 PCDHB1 ZNF790 ZNF605 CPSF2 DDI2 XPNPEP3 ZNF619 THAP6 SPICE1 GTPBP10 TCEANC2 THADA FRK HLA-DQA1 ZNF738
AP4S1 PCDHGA8 KPNA5 MAPKAPK5 LCOR ORC4 ZNF225 AFG2A OMG FZD3 ZC3H8 NEDD4 TAS2R4 RBM28 USP33 ZNF765 MPV17L RWDD4P1 ZNF660 PPIP5K2 ZNF780A INTU DELEC1 ZFP30 ZFYVE16
COA1 NSUN4 MMS22L KCNB1 ZNF283 FAM241A ZNF616 HNRNPA1P54 HAUS3 CLN5 CTD-2554C21.2 LCLAT1 GLB1L3 DDX52 ARIH1 ZNF234 RP11-474L11.5 PIAS2 GPR82 EXOG ZNF492 ZNF652 ZNF682 RP11-578F21.1 ZNF788P
HACE1 AC009060.1 ZNF780B BNIP3P25 ZNF551 AC002543.2 RC3H1 DNAJC24 MTAP CLHC1 C12orf76 RP11-226E21.4 CCNT2 ABHD18 ECT2L RABGAP1L SRP72P2 POLR2J3 HERC4 MYSM1 DNAJC10 LYRM7 SHPRH ZNF829 AL136097.1
ZNF440 PSMD10P1 TMEM236 MBD5 FAM151B CFAP107 CFLAR CTCFL SPATA6L CACUL1 DDHD1 FBXO22 AC073333.1 ZNF81 MTO1 SLC60A2 VPS13B ZNF260 RGS17 CCDC125 TIGD1 ZNF611 PROX2 ZNF333 SCAF11
XRCC2 ZNF674 LCN15 CRACR2A RP11-111M22.2 GDPGP1 ZNF514 RP11-1264N5.1 ZNF678 TAS2R13 ZNF557 SMYD4 RPL32P3 ATF7IP EP400P1 REL TSPAN19 BMPR1A RP11-124L9.2 TMEM182 EIF4E KATNBL1 CTD-2026D20.3 HOOK3 AC004813.1
ZNF559 PAPOLG ZNF793 B4GALNT2 USP6NL GVQW1 CTD-2206N4.4 RP11-99A14.1 SCYL3 ZNF20 CCR4 RP11-30L15.4 NPAT SLX4IP C3orf62 MIPOL1 NPIPB4 KIN ATG14 ALG11 RP11-75A9.3 NAIP CAND1 MCPH1 ACSBG1
NUFIP2 ZNF774 ZNF250 ZNF529 ZNF891 ZNF626 ZNF33A AF111168.1 RBM41 RP11-484L7.2 SLC24A2 CDKL5 DPH6 WDPCP RP11-169L17.3 KRABD5 CEP57L1 ZNF292 NAA25 CYP1A2 LINC02210 TMEM170A MAK NGLY1 ZNF195
